antennal lobe glomerulus VP5
Drosophila melanogaster, Alliance of Genome Resources curated wild-type expression

Small glomerulus of the adult posterior antennal lobe. It lies between VP2 and VP3 and is important in the response to humidity.

Identifier: FBbt:00047223
Synonyms: antennal glomerulus VP5; bean glomerulus; humid glomerulus; humid-air glomerulus; humidity glomerulus
Parent terms: is a antennal lobe glomerulus VP; is a adult hygrosensory antennal lobe glomerulus

Genes expressed here (3):
- Ir25a (Ionotropic receptor 25a): (adult stage, in situ reporter) PMID:28621663
- Ir68a (Ionotropic receptor 68a): (adult stage, in situ reporter) PMID:28621663
- Ir93a (Ionotropic receptor 93a): (adult stage, in situ reporter) PMID:28621663
